# RCC10RGB

Organism: Homo sapiens
Source: Harmonizome dataset GDSC Cell Line Gene Expression Profiles
Set type: cell line
Association: gene-cell line associations by differential expression of gene across cell lines
Measurement: gene expression by microarray

A immortal human kidney-derived cell line cell that has the characteristics: Kidney carcinoma from a Japanese patient. Cell growth is slow. (Cell Line Ontology, CLO_0050890)

High expression (215):
SH3GL1, NDST1, PDXK, UBR4, SLC28A1, CD151, ZDHHC7, CARD10, TNFSF9, C1QL1, RUSC2, NF2, KIAA0513, FOSL2, COXFA4L2, PPME1, PREX2, FARP1, CDK2AP2, DERA, MICAL3, PDGFB, ADAMTSL3, COX7A1, MMP24,
SPTBN2, ALPK3, SYT13, RELN, GAL3ST1, BCL2L1, GFRA1, BTBD2, NIPAL3, MAPK8IP3, TLN2, LIMS2, DHCR24, DNM2, HNF1B, RGS12, PRPS1, LRRC61, CRISPLD2, UBXN6, PIDD1, STK25, ADAMTS5, RRAD, ACKR3,
EGLN3, SLC2A1, FLG, CYB5R3, DYSF, THBS1, NPEPL1, TRAM1, SYNPO, PFKL, DRAM1, TBC1D9B, MYL6, SIRPA, CELSR1, ATP9B, ICOSLG, LPCAT1, TBC1D22A, DGCR2, PAX2, MRTFA, CES2, CHIT1, TGM2,
CD70, POGLUT2, GLS, FSTL3, MGLL, CTDSP1, WWC1, DDB2, ATF6B, TLCD3A, COL4A1, LMF2, CDH16, PLCB4, PLXNB2, MT1F, COL4A2, TGFA, SHANK2, RIPOR1, GGT1, TGOLN2, RASSF7, APOL2, SLC75A1,
COLGALT1, ARHGAP1, GALNT14, KMT2D, RASA1, CRYAA, KALRN, TPM1, TNIP1, TSPO, SEPTIN2, TBL1X, COL18A1, FBXO17, PAX8, PACS1, PLIN3, EPS8L2, SPTAN1, PADI2, HPCAL1, PISD, MTCL1, GNPTAB, JADE1,
EPHB2, RPS27L, PITPNM1, CNDP2, ARHGEF17, CACNB3, SERPINE1, TSC22D2, RAB11FIP5, JAK1, ACTR1B, PHACTR4, GGTLC1, FMNL2, CDKN1A, SERPING1, LCAT, PDZK1IP1, FSCN1, SLC17A3, RBKS, ZBED2, FLNA, BICC1, PRSS23,
AHNAK, LAMP1, HCFC1R1, NPR3, ECE1, B4GALT2, SMTN, ITGB8, CCND1, RNPEPL1, HSF2BP, ADAM10, SIK1, MT1G, CYP3A5, PARN, P3H2, ADD1, SLC25A1, FER1L4, VCAN, MCM5, ZFP36L1, FPR3, NCS1,
SPAG4, PDZK1, NBL1, MYO1C, TLE1, RXRB, DGCR5, TNS1, MT1M, NCOR2, SDC4, PKM, FPGS, EDN1, TPRA1, ESS2, MAP4, ANKLE2, IGFBP3, TPI1, PMEPA1, LRP1, FKBP8, YIPF3, OR1F1,
ASTN2, GATAD2A, PANK2, ABLIM3, TMED9, RASSF4, ITGB5, HMOX1, EHD2, CRISP1, SYDE1, HPS6, TLL2, NUDCD3, MEA1

Low expression (250):
ETFDH, TMEM94, PRMT3, SYNJ1, ATPAF2, BCKDHB, PEX19, ALKBH1, PSMC6, SNRK, COG2, FDX1, MS4A1, GPD2, DCTN6, THOC1, ELP3, GTF2A2, KIAA0586, DLAT, DIRAS3, USP6NL, ATG14, VPS8, RASA2,
MLLT11, MAP3K7, NIPSNAP2, MTO1, RDH11, ELP1, ACAD8, PAPSS1, PPA2, SDHD, NPY2R, ABCE1, GTF3C4, UQCRC2, WRN, RCBTB1, IFNGR1, UTP3, CYB5R4, ZBTB6, TMEM38B, KLHL20, PCMTD2, ALDH6A1, PPP2R5E,
NGLY1, ZNF7, PREPL, MNAT1, ADK, TTC22, YLPM1, CLASP2, MDFI, CCDC25, ZNF614, CHRNA5, PDHB, TOPORS, COPS4, MARCHF6, ALAD, GTF2E2, MPC1, TLE2, MRPL42, MEGF9, ASAH1, CYTH4, REPS1,
FIG4, RRS1, ZNF24, HDAC5, RPF1, TIAM2, YRDC, GDAP2, DDX5, CGRRF1, CHN2, LIMD1, GLRX5, PSMA3, COMMD3, ISOC1, NUDT6, ATP5F1C, IL2RG, RCN2, NR2C2, GTF2B, VPS37A, RPL39L, PDE4D,
PTPN4, POLR2B, TBCE, LIPT1, DCPS, RANBP6, MTX2, ACTR10, MIA3, ZNF706, ALDH9A1, GPD1L, EIF2B3, CCDC121, IPO8, OXA1L, ABHD6, ARHGAP12, XPO7, CCNL1, CUL2, PRPSAP2, STK38L, CTR9, ZSCAN32,
RALGAPA1, ANKRD40, CCNJ, ELMO2, XCR1, PSMD6, NAA15, CYP1A2, SLC35A1, RFX5, ANKS1A, NDUFV2, SNX2, GABARAPL2, HSPBAP1, SMAP1, GTF2A1, NUDT7, DCLRE1C, PPP2R5C, AQP3, CCR9, EMC2, EIF5, ETFA,
CFAP44, PSME4, CCDC28A, ANAPC10, REV3L, MED21, NOAZFP, TEX2, SRSF5, CDC40, OAS2, WDR12, CNOT7, FIP1L1, ING2, POLB, HSD17B4, SLC25A12, TAS2R10, STX6, EXOSC9, ZC3H14, TSEN2, TRAPPC2, CNIH1,
CFTR, MYOZ1, GPR15, EIF1B, KIDINS220, LIG3, SCD5, ACAP2, ORC2, SSX2IP, SHQ1, SRP54, H2BC4, ZW10, HEPH, TMEM144, SS18L2, CAMK2D, HERC1, DLD, SMCHD1, PDCD2, WDR7, TRPM3, APC,
SLC25A20, PPP1R2, RALGPS1, TARBP1, NDUFAB1, EPB41, TDP1, AHSA1, PEX3, RPGR, KCNJ14, PPP1R12B, TOP1, TMLHE, PRMT5, HAB1, NUP42, NRIP3, CREM, ZNF551, ATG5, TCEAL2, RPP14, SDHB, ZFP69B,
NPRL2, EPPIN, MTM1, ISL1, CYP2C9, BANK1, SCPEP1, KDM1A, GM2A, NARS2, CARF, TYW1, CLDN10, TBL1XR1, PSMD12, HSPA9, COX11, TBPL1, ATP5F1A, TDRD3, CRBN, MCCC1, STRN3, IFT88, RNF138
